Organism: Homo sapiens
Source: DSigDB
Evidence: Therapeutic Target Database

Inhibitor (4):
SLC6A3, KCNH2, SLC6A2, SLC6A4

Compound: CHEMBL403441
